procollagen-lysine 5-dioxygenase activity
Canis lupus familiaris, Gene Ontology annotations

Catalysis of the reaction: L-lysyl-[collagen] + 2-oxoglutarate + O2 = (5R)-5-hydroxy-L-lysyl-[collagen] + succinate + CO2.

Identifier: GO:0008475
Parent terms: is a 2-oxoglutarate-dependent dioxygenase activity; is a catalytic activity, acting on a protein
Aspect: molecular function
Evidence codes: IBA biological aspect of ancestor; IEA electronic annotation

Genes annotated directly (3):
- PLOD1 (procollagen-lysine,2-oxoglutarate 5-dioxygenase 1): enables, IEA
- PLOD2 (procollagen-lysine,2-oxoglutarate 5-dioxygenase 2): enables, IEA; IBA
- PLOD3 (procollagen-lysine,2-oxoglutarate 5-dioxygenase 3): enables, IEA
